microRNA set: NONMMUG027331
Species: Mus musculus
Database: miEAA, NPInter mature

microRNAs (13):
mmu-miR-211-5p, mmu-miR-204-5p, mmu-miR-7670-3p, mmu-miR-7061-3p, mmu-miR-365-3p, mmu-miR-449c-5p, mmu-miR-155-5p, mmu-miR-488-3p, mmu-miR-670-3p, mmu-miR-338-3p, mmu-miR-500-3p, mmu-miR-449a-5p, mmu-miR-501-3p
